# HP_CURLY_EYELASHES

Organism: Homo sapiens
Source: MSigDB 2026.2.Hs, Human Phenotype Ontology

Curly eyelashes. Abnormally curly or curved eyelashes. [https://orcid.org/0000-0002-0736-9199]

Members (16):
- ABCC9 (ATP binding cassette subfamily C member 9)
- BRD4 (bromodomain containing 4)
- DVL1 (dishevelled segment polarity protein 1)
- DVL3 (dishevelled segment polarity protein 3)
- FZD2 (frizzled class receptor 2)
- HDAC8 (histone deacetylase 8)
- KCNJ8 (potassium inwardly rectifying channel subfamily J member 8)
- MAU2 (MAU2 sister chromatid cohesion factor)
- NIPBL (NIPBL cohesin loading factor)
- RAD21 (RAD21 cohesin complex component)
- SMARCA2 (SWI/SNF related BAF chromatin remodeling complex subunit ATPase 2)
- SMC1A (structural maintenance of chromosomes 1A)
- SMC3 (structural maintenance of chromosomes 3)
- ST14 (ST14 transmembrane serine protease matriptase)
- STAG2 (STAG2 cohesin complex component)
- WNT5A (Wnt family member 5A)

Exact source: HP:0007665
